ZNF404 (zinc finger protein 404)
Homo sapiens, TransmiR v3, ChIP-seq

Level 1: binding at a predicted promoter (1):
hsa-mir-12136
